Set: Stellate cells in Liver
Species: Homo sapiens
Database: Enrichr library Descartes Cell Types and Tissue 2021
Set type: marker genes of a cell type
Resource: https://descartes.brotmanbaty.org/bbi/human-gene-expression-during-development/

Genes (150):
NRSN1, MDGA2, HNRNPKP3, COLEC11, ADRA1B, SLC17A8, B3GAT2, ITIH5, SKINT1L, ALPL, LHX2, AFAP1L2, KCNE4, BGN, CCBE1, DCDC2C, TBX2, SLITRK6, DENND2B, ARHGAP42, MXRA8, DACT3, RPS6KA6, SEPTIN4, CARMN,
GGT5, NBPF3, GPC6-AS1, CSPG4, RNU6-1327P, FGFR2, PKNOX2, NWD2, BMPR1B, GPC6, RXFP1, S1PR3, RPS12P5, FHOD3, LZTS1, NEURL1B, LY6S-AS1, TRPC3, DACH2, DBH, SEMA5A, COL25A1, ADAMTS13, DIO3OS, CCDC3,
FGF1, A2ML1, CXCL14, CDH4, TACR1, ADGRA2, DAAM2, LUM, EDNRA, MIR145, BMP5, ADAMTS12, ADAMTSL1, ADCYAP1R1, IL1RAPL1, EPHA3, LRRC7, VSTM4, MUSK, COXFA4L2, CNTN5, SPRY1, FBXO24, ADCY5, CCDC178,
RSPO3, IGFBP3, LRRC17, TRMT9B, IGLON5, POSTN, STEAP4, FERMT2, NID2, SYNPO2, C1QTNF2, DSEL, LRAT, HGF, NKAIN3, ADGRB3, PDGFRA, BCO1, ANGPTL6, NGFR, FAT3, CASC11, SCARF2, FAM13C, MFAP4,
ITGA1, KIF26B, SLC1A7, TWIST2, RAI2, ALLC, C1QTNF7, MASP1, AHRR, ST6GAL2, GUCY1A2, LGSN, NR1H4, RIT2, RBMS3, SVEP1, ASPN, RASL12, GRIN2D, PTH1R, ROBO2, ITGA8, COL6A3, TMEM132D, DACH1,
NES, DIO3, U3, CDH19, HSPB6, RBM46, RBMS3-AS3, NTF3, COLEC10, FGF10, LINC00632, LYPD6B, GPR153, VIPR1, NPAP1, LIFR, LAMB1, LAMA2, HS3ST3B1, PDGFRB, GEM, CACNA2D1, INS-IGF2, ABCC9, ANO3
